# arrhythmogenic right ventricular dysplasia 12

Organism: Caenorhabditis elegans
Source: Alliance of Genome Resources disease annotations
Evidence codes: IEA electronic annotation

An arrhythmogenic right ventricular dysplasia that has material basis in heterozygous mutation in the gene encoding junction plakoglobin (JUP) on chromosome 17q21.

Associated genes (1):
- hmp-2 (Armadillo/beta-catenin-like repeat protein;Beta-catenin-like protein hmp-2): implicated via orthology, IEA based on JUP (Hsa), Jup (Mmu)

Identifier: DOID:0110083
Synonyms: arrhythmogenic right ventricular cardiomyopathy 12; ARVC12; ARVD12; familial arrhythmogenic right ventricular dysplasia 12
Parent terms: is a arrhythmogenic right ventricular cardiomyopathy; is a autosomal dominant disease
